# T Cell Stomach Human

Organism: Homo sapiens
Source: Enrichr library CellMarker 2024
Set type: marker genes of a cell type
Resource: http://bio-bigdata.hrbmu.edu.cn/CellMarker/

Genes (24):
CD6 GZMA CD3D NCALD TRAT1 KLRB1 PTPRC SKAP1 NKG7 CD7 CD96 FOXP3 CD4 TRA CD8A PRKCQ LCK SH2D1A CCL5 ITM2A CD3G CD3E CD2 CD28
